microRNA set: negative regulation of serine-type peptidase activity (GO:1902572)
Species: Homo sapiens
Database: miEAA, GO Annotations indirect mature

microRNAs (1):
- hsa-miR-335-5p
